P2RY11 (Homo sapiens): relations recorded in curated interaction databases

P2RY11 interacts with DDX39A (BioGRID) [PMID 32393512]; IL37 (BioGRID) [PMID 33961781]; KIF20A (BioGRID) [PMID 31586073]; PTEN (BioGRID) [PMID 30631154]; TMED2 (IntAct) [PMID 21219331]; TRIM25 (BioGRID) [PMID 29117863].